Lo-2 cells, Intestine
Mus musculus, singleCellBase

Papers: Distinct Mesenchymal Cell Populations Generate the Essential Intestinal BMP Signaling Gradient
Tissue: Intestine

Markers, PMID 32084389 (1):
Sfrp1
